Curated Gene Ontology annotations of one organism
Evidence codes: EXP inferred from experiment; IDA direct assay; IGC genomic context; IMP mutant phenotype; IPI physical interaction; ISS sequence or structural similarity

cell outer membrane (cellular component, GO:0009279)
- susF (Outer membrane protein SusF): located in, IDA PMID:22910908

cytoplasm (cellular component, GO:0005737)
- pdxA (4-hydroxythreonine-4-phosphate dehydrogenase): located in, ISS

outer membrane (cellular component, GO:0019867)
- susC (TonB-dependent receptor SusC): located in, IDA PMID:9006015
- susE (Outer membrane protein SusE): located in, IDA PMID:9006015
- susF: located in, IDA PMID:9006015
- susD (Starch-binding protein SusD): located in, IDA PMID:9006015
- susG (Alpha-amylase SusG): located in, IDA PMID:9006015

periplasmic space (cellular component, GO:0042597)
- chonabc (Chondroitin sulfate ABC exolyase): located in, IDA PMID:6782076

plasma membrane (cellular component, GO:0005886)
- susA (Neopullulanase SusA): located in, IDA PMID:8955399
- susB (Glucan 1,4-alpha-glucosidase SusB): located in, IDA PMID:8955399
- lpxF (Lipid A 4'-phosphatase): located in, ISS

carbohydrate metabolic process (biological process, GO:0005975)
- BT_4395 (O-GlcNAcase BT_4395): involved in, IDA PMID:16565725

carbohydrate utilization (biological process, GO:0009758)
- BT_3172 (histidine kinase): involved in, IMP PMID:16735464

chondroitin sulfate proteoglycan catabolic process (biological process, GO:0030207)
- chonabc: involved in, IDA PMID:6782076; involved in, IDA PMID:6630153

dephosphorylation (biological process, GO:0016311)
- BT_0970 (D-ribitol-5-phosphate phosphatase): involved in, IDA PMID:25513739

obsolete L-tryptophan metabolic process (biological process, GO:0006568)
- trpC (Indole-3-glycerol phosphate synthase): involved in, IDA PMID:33299969

peptide metabolic process (biological process, GO:0006518)
- BT_1313 (L-Ala-D/L-Glu epimerase): involved in, IDA PMID:22392983

phosphatidylinositol metabolic process (biological process, GO:0046488)
- BT_1525 (Putative phosphatidylinositol-3-phosphatase): involved in, IMP PMID:35725777

positive regulation of transcription by RNA polymerase II (biological process, GO:0045944)
- susR (Starch utilization system regulator SusR): involved in, IMP PMID:8955400

riboflavin biosynthetic process (biological process, GO:0009231)
- BT_0970: involved in, IGC PMID:25513739

sphingolipid biosynthetic process (biological process, GO:0030148)
- spt (Serine palmitoyltransferase): involved in, IDA PMID:35667415; involved in, IMP PMID:31071294; involved in, IMP PMID:35080445
- kdsr (3-ketodihydrosphingosine reductase): involved in, IDA PMID:35667415; involved in, ISS

sphingolipid metabolic process (biological process, GO:0006665)
- BT_1525: involved in, IMP PMID:35725777
- BT_1522 (Phosphoinositol dihydroceramide synthase): involved in, IMP PMID:35725777

starch catabolic process (biological process, GO:0005983)
- susB: involved in, IDA PMID:18981178
- susG: involved in, IDA PMID:20159465

starch metabolic process (biological process, GO:0005982)
- susF: involved in, IDA PMID:22910908
- susD: involved in, IMP PMID:18611383

3-dehydrosphinganine reductase activity (molecular function, GO:0047560)
- kdsr: enables, IDA PMID:35667415

4-hydroxythreonine-4-phosphate dehydrogenase activity (molecular function, GO:0050570)
- pdxA: enables, ISS

5-amino-6-(5-phosphoribitylamino)uracil phosphatase activity (molecular function, GO:0043726)
- BT_0970: enables, IDA PMID:25513739

DNA-binding transcription activator activity, RNA polymerase II-specific (molecular function, GO:0001228)
- susR: enables, IMP PMID:8955400

L-tryptophan decarboxylase activity (molecular function, GO:0036469)
- trpC: enables, IDA (part of obsolete L-tryptophan metabolic process; has input L-tryptophan zwitterion; has output tryptaminium) PMID:33299969

NADPH binding (molecular function, GO:0070402)
- kdsr: enables, ISS

S-methyl-5-thioadenosine phosphorylase activity (molecular function, GO:0017061)
- pgeF (Peptidoglycan editing factor PgeF): enables, ISS

[protein]-3-O-(N-acetyl-D-glucosaminyl)-L-serine/L-threonine O-N-acetyl-alpha-D-glucosaminase activity (molecular function, GO:0102571)
- BT_4395: enables, EXP PMID:16565725

adenosine deaminase activity (molecular function, GO:0004000)
- pgeF: enables, ISS

alpha-1,4-glucosidase activity (molecular function, GO:0004558)
- susB: NOT enables, IDA PMID:18981178; enables, IMP PMID:8955399

alpha-amylase activity (molecular function, GO:0004556)
- susG: enables, IDA PMID:20159465; enables, IDA PMID:9006015

beta-N-acetylglucosaminidase activity (molecular function, GO:0016231)
- BT_4395: enables, IDA PMID:16565725

calcium ion binding (molecular function, GO:0005509)
- susB: enables, IDA PMID:18981178
- susD: enables, IDA PMID:18611383
- susG: enables, IDA PMID:20159465

chondroitin AC lyase activity (molecular function, GO:0030341)
- chonabc: enables, IDA PMID:6782076; enables, IDA PMID:6630153

chondroitin B lyase activity (molecular function, GO:0033999)
- chonabc: enables, IDA PMID:6782076; enables, IDA PMID:6630153

chondroitin-sulfate-ABC exolyase activity (molecular function, GO:0034001)
- chonabc: enables, EXP PMID:6630153; enables, EXP PMID:6782076

copper ion binding (molecular function, GO:0005507)
- pgeF: enables, IDA PMID:16740638

glucan 1,4-alpha-glucosidase activity (molecular function, GO:0004339)
- susB: enables, IDA PMID:18981178

heparin lyase activity (molecular function, GO:0047488)
- chonabc: NOT enables, IDA PMID:6630153

histidinol-phosphatase activity (molecular function, GO:0004401)
- hisB (Histidine biosynthesis bifunctional protein HisB): enables, EXP PMID:25848029

hyaluronate lyase activity (molecular function, GO:0030340)
- chonabc: enables, IDA PMID:6630153

identical protein binding (molecular function, GO:0042802)
- BT_3049 (histidine kinase): enables, IPI with UniProtKB:Q8A3A5 PMID:24995510
- BT_4673 (histidine kinase): enables, IPI with UniProtKB:Q89YQ8 PMID:24995510
- BT_4395: enables, IPI with UniProtKB:Q89ZI2 PMID:16565725
- susD: enables, IPI with UniProtKB:Q8A1G2 PMID:18611383
- BT_4663 (histidine kinase): enables, IPI with UniProtKB:Q89YR8 PMID:22532667

inositol phosphorylceramide synthase activity (molecular function, GO:0102770)
- BT_1522: enables, IMP PMID:35725777

inositol-3-phosphate synthase activity (molecular function, GO:0004512)
- BT_1526 (Inositol-3-phosphate synthase 1): enables, IDA PMID:35725777

magnesium ion binding (molecular function, GO:0000287)
- susG: enables, IDA PMID:20159465
- BT_1313: enables, IDA PMID:22392983

neopullulanase activity (molecular function, GO:0031216)
- susA: enables, IMP PMID:8955399

oxidoreductase activity, acting on diphenols and related substances as donors, oxygen as acceptor (molecular function, GO:0016682)
- pgeF: enables, IDA PMID:16740638

phosphatidylinositol-3-phosphate phosphatase activity (molecular function, GO:0004438)
- BT_1525: enables, IMP PMID:35725777

protein binding (molecular function, GO:0005515)
- zwf (Glucose-6-phosphate 1-dehydrogenase): enables, IPI with UniProtKB:Q8A2Y3 PMID:16735464
- pgi (Glucose-6-phosphate isomerase): enables, IPI with UniProtKB:Q8A2Y3 PMID:16735464
- susD(lev) (Levan-binding protein SusD(lev)): enables, IPI with UniProtKB:Q8A6W3 PMID:28077872
- susC(lev) (TonB-dependent receptor SusC(lev)): enables, IPI with UniProtKB:Q8A6W4 PMID:28077872
- BT_3172: enables, IPI with UniProtKB:Q8A5W2 PMID:16735464; enables, IPI with UniProtKB:Q8A8E6 PMID:16735464

protein homodimerization activity (molecular function, GO:0042803)
- pgeF: enables, IDA PMID:16740638

racemase and epimerase activity (molecular function, GO:0016854)
- BT_1313: enables, IDA PMID:22392983

ribitol-5-phosphatase activity (molecular function, GO:0110130)
- BT_0970: enables, EXP PMID:25513739

serine C-palmitoyltransferase activity (molecular function, GO:0004758)
- spt: enables, IDA PMID:35667415

site-specific DNA-methyltransferase (adenine-specific) activity (molecular function, GO:0009007)
- hsdM (Type I restriction enzyme BthVORF4518P methylase subunit): enables, ISS

starch binding (molecular function, GO:2001070)
- susC: enables, IDA PMID:8550519
- susE: enables, IDA PMID:21219452
- susF: enables, IDA PMID:22910908; enables, IDA PMID:9006015
- susD: enables, IDA PMID:18611383; enables, IDA PMID:9006015
- susG: enables, IDA PMID:20159465

Organism: Bacteroides thetaiotaomicron VPI-5482
